PMC7377892-aging-12-103384-s003..xlsx-UP-About inflammation-Gene Name
Homo sapiens, Enrichr library Rummagene signatures

Study: PMC7377892
Set type: gene sets mined from supplementary tables of open-access papers
Resource: https://rummagene.com/

Labelled up (22):
- C3 (complement C3)
- CHID1 (chitinase domain containing 1)
- COL1A2 (collagen type I alpha 2 chain)
- CXCL1 (C-X-C motif chemokine ligand 1)
- CXCL2 (C-X-C motif chemokine ligand 2)
- CXCL3 (C-X-C motif chemokine ligand 3)
- GLO1 (glyoxalase I)
- GPC1 (glypican 1)
- IGFBP4 (insulin like growth factor binding protein 4)
- INHBA (inhibin subunit beta A)
- LGALS1 (galectin 1)
- MMP14 (matrix metallopeptidase 14)
- MYH9 (myosin heavy chain 9)
- NRP1 (neuropilin 1)
- PDGFD (platelet derived growth factor D)
- POSTN (periostin)
- PROCR (protein C receptor)
- PTX3 (pentraxin 3)
- SERPINA3 (serpin family A member 3)
- SERPINE1 (serpin family E member 1)
- SERPINF1 (serpin family F member 1)
- SPON2 (spondin 2)
